Organism: Homo sapiens
Source: CellMarker 2.0
Tissue: White matter
Condition: normal

Marker genes (5):
- RTN4 (reticulon 4): experiment (PMID 30747918)
- OLIG2 (oligodendrocyte transcription factor 2): experiment (PMID 30747918)
- BCAN (brevican): experiment (PMID 30747918)
- PDGFRA (platelet derived growth factor receptor alpha): experiment (PMID 30747918)
- SOX6 (SRY-box transcription factor 6): experiment (PMID 30747918)

Cell type: Oligodendrocyte progenitor cell, White matter
Cell Ontology: CL:0002453
Papers: Altered human oligodendrocyte heterogeneity in multiple sclerosis. Nature 2019 (PMID 30747918)
